regulation of extrinsic apoptotic signaling pathway via death domain receptors
Homo sapiens, Harmonizome dataset GO Biological Process Annotations

Any process that modulates the frequency, rate or extent of extrinsic apoptotic signaling pathway via death domain receptors. (Gene Ontology, GO_1902041)

Link: http://amigo.geneontology.org/amigo/term/GO:1902041
Set type: biological process
Association: gene-biological process associations from curated gene annotations
Measurement: association by literature curation

Genes (45):
- THBS1 (thrombospondin 1)
- NOS3 (nitric oxide synthase 3)
- MAL (mal, T cell differentiation protein (MAL blood group))
- LGALS3 (galectin 3)
- PSEN2 (presenilin 2)
- RAF1 (Raf-1 proto-oncogene, serine/threonine kinase)
- TNFAIP3 (TNF alpha induced protein 3)
- RNF34 (ring finger protein 34)
- SFRP1 (secreted frizzled related protein 1)
- NF1 (neurofibromin 1)
- SKIL (SKI like proto-oncogene)
- STK3 (serine/threonine kinase 3)
- PMAIP1 (phorbol-12-myristate-13-acetate-induced protein 1)
- PEA15 (proliferation and apoptosis adaptor protein 15)
- BMPR1B (bone morphogenetic protein receptor type 1B)
- FAF1 (Fas associated factor 1)
- FGG (fibrinogen gamma chain)
- ZSWIM2 (zinc finger SWIM-type containing 2)
- TMBIM1 (transmembrane BAX inhibitor motif containing 1)
- HGF (hepatocyte growth factor)
- ARHGEF2 (Rho/Rac guanine nucleotide exchange factor 2)
- ICAM1 (intercellular adhesion molecule 1)
- SFRP2 (secreted frizzled related protein 2)
- PIDD1 (p53-induced death domain protein 1)
- TRPS1 (transcriptional repressor GATA binding 1)
- FGB (fibrinogen beta chain)
- DAPK1 (death associated protein kinase 1)
- FADD (Fas associated via death domain)
- BMP5 (bone morphogenetic protein 5)
- TMC8 (transmembrane channel like 8)
- HMOX1 (heme oxygenase 1)
- CFLAR (CASP8 and FADD like apoptosis regulator)
- FEM1B (fem-1 homolog B)
- RFFL (ring finger and FYVE like domain containing E3 ubiquitin protein ligase)
- HMGB2 (high mobility group box 2)
- SCRT2 (scratch family transcriptional repressor 2)
- FGA (fibrinogen alpha chain)
- STX4 (syntaxin 4)
- MADD (MAP kinase activating death domain)
- STK4 (serine/threonine kinase 4)
- SERPINE1 (serpin family E member 1)
- GPX1 (glutathione peroxidase 1)
- SP100 (SP100 nuclear body protein)
- PARK7 (Parkinsonism associated deglycase)
- BRCA1 (BRCA1 DNA repair associated)
